Proximal Tubule Cell Epithelial Segment 3 (id:522)
Homo sapiens, Enrichr library HuBMAP ASCT plus B augmented w RNAseq Coexpression

Set type: marker genes of a cell type
Resource: https://hubmapconsortium.github.io/ccf-asct-reporter/

Genes (102):
A1CF, ABCG5, ABCG8, ACOT12, ACSM5, AFM, AGT, AGXT2, AHSG, ALB, ALDOB, AMBP, APCS, APOA5, APOB, APOC3, APOH, AQP1, BHMT, C3P1, C6, C8A, C8B, CCND2P1, CFHR2,
CFHR5, CPB2, CPN1, CRP, CYP3A4, DAO, DPYS, F11, F13B, F2, F7, F9, FABP1, FETUB, FGA, FGB, FGG, FGL1, FTCD, GC, GJB1, GPD1, HABP2, HAO1, HAO2,
HPR, ITIH2, ITIH3, KNG1, LBP, MAOB, MBL2, MLXIPL, MOGAT1, MTTP, NAT8, NR0B2, NR1H4, OIT3, OTC, PAH, PCK1, PLA2G12B, PON1, PRODH2, RBP4, RGN, SATB2, SERPINA4, SERPINA5,
SERPINA6, SERPINA7, SERPINC1, SGK2, SLC17A1, SLC17A2, SLC17A4, SLC22A10, SLC22A7, SLC28A1, SLC2A2, SLC38A3, SLC5A11, SLC6A1, SMLR1, TF, THPO, TM4SF5, TMEM82, TPPP2, TTR, UGT1A9, UGT2A3, UGT2B10, UGT2B27P,
UGT2B4, UGT2B7
